DB4(WBbt:0004843)
Caenorhabditis elegans, WormEnrichr library Anatomic Associations WormBase 2018

Set type: genes associated with an anatomical structure

Genes (10):
- cfi-1 (AT-rich interactive domain-containing protein cfi-1)
- ace-2 (Carboxylic ester hydrolase)
- nhr-67 (Nuclear hormone receptor family member nhr-67)
- vab-7 (Homeobox protein vab-7)
- dbl-1 (Protein dbl-1)
- cho-1 (High-affinity choline transporter 1)
- unc-129 (BMP-like protein unc-129)
- crim-1 (Cysteine-rich motor neuron 1 protein;Cysteine-rich motor neuron 1 protein-like)
- efn-2 (Ephrin RBD domain-containing protein)
- unc-17 (Vesicular acetylcholine transporter unc-17)
